Disease: pontocerebellar hypoplasia type 16
Species: Rattus norvegicus
Database: Rat Genome Database disease ontology annotations
Description: A pontocerebellar hypoplasia characterized by hypotonia and severe global developmental delay apparent from early infancy that has material basis in homozygous or compound heterozygous mutation in the MINPP1 gene on chromosome 10q23.2.
Identifier: DOID:0112333
Synonyms: PCH16
Parent terms: is a autosomal recessive disease; is a pontocerebellar hypoplasia
Evidence codes: ISO sequence orthology

Genes annotated directly (1):
- Minpp1 (multiple inositol-polyphosphate phosphatase 1): ISO from OMIM; ISO from ClinVar PMID:25741868
